chromosome passenger complex localization to kinetochore
Drosophila melanogaster, Gene Ontology annotations

A cellular protein complex localization that acts on a chromosome passenger complex; as a result, the complex is transported to, or maintained in, a specific location at the kinetochore. A chromosome passenger complex is a protein complex that contains the BIR-domain-containing protein Survivin, Aurora B kinase, INCENP and Borealin, and coordinates various events based on its location to different structures during the course of mitosis.

Identifier: GO:0072356
Synonyms: chromosomal passenger complex localization to kinetochore; CPC complex localization to kinetochore; CPC localization to kinetochore
Parent terms: is a protein-containing complex localization; is a protein localization to kinetochore
Aspect: biological process
Evidence codes: IBA biological aspect of ancestor

Genes annotated directly (1):
- CG9135 (uncharacterized protein): involved in, IBA
